CellMarker 2024
Organism: Mus musculus
Source: Enrichr
Each entry lists marker genes of a cell type.

Connective Tissue Progenitor Cell Embryo Mouse: Postn, Tgfb2, Il1rapl2, Meox2, Ror1
Conventional Dendritic Cell 1(cDC1) Pancreas Mouse: Xcr1, Flt3, Itgae, Irf8, Clec9a, Ccr7
Conventional Dendritic Cell 2b(cDC2b) Brain Mouse: Ccr2, Lmo1, Lgals3, Zeb2, Sell, Tspo, Fcer1g
Conventional Dendritic cell(cDC) Pancreas Mouse: Xcr1, Cd4, Kit, Cd8b1, Cd8a, Cd207, Itgax, Itgam
Cortex Cell Skin Mouse: Krt36, Krt35, Tagln3, Krt31, Hspb1, Selenbp1
Cytotoxic T Cell Undefined Mouse: Ptprc, Flt3, Il2ra, Mme, Sell, Il7r
D1 Medium Spiny neuron(D1 MSN) Nucleus Accumbens Mouse: Rgs4, Wfs1, Drd1, Pdyn, Tac1
Damage-associated Transient Progenitor Cell Alveolus Mouse: Cldn4, Tnip3, Krt8, Sprr1a, Ndrg1
Deep Crypt Secretory Cell Colonic Crypt Mouse: Spdef, Spink4, Kit, Tff3, Cd24a
Dendritic Cell Blood Mouse: Fcgr4, Cd74, Ccl5, Tcf7, Fscn1, Itgax, S100a4
Dendritic Cell Brain Mouse: FCGR1A, Flt3, Itgae, Clec9a, Zbtb46
Dendritic Cell Liver Mouse: Cst3, FCGR1A, Irf8, Ly6d, Rnase6, Zbtb46
Dermal Condensate Branch Cell Hair Follicle Mouse: Foxp1, Sox2, Sox18, Prdm1, Sox9, Hes1, Gli1
Distal Proliferative Progenitor Cell Bone Mouse: Tbx2, Jag1, Msx1, Hoxd13, Tbx3
Dopaminergic Neuron Ventral Tegmental Area Mouse: Foxa2, Foxa1, Th, Lmx1b, Pitx3, Slc6a3
Ductal Cell Pancreas Mouse: Krt19, Krt18, NR1I4, Krt8, Sox9, Sgpp1
Early Neuroblast Brain Mouse: Fgf8, Notch1, Fgf10, Six1, Neurog1, Fgf3, Hes5
Ectoderm Cell Embryo Mouse: Otx1, Nes, Lhx5, Pax6, Neurod1
Effector Regulatory T(eTreg) Cell Small Intestine Mouse: Il10, Lag3, Tnfrsf18, Tnfrsf9, Ctla4, Cd3g, Pdcd1, Icos
Embryonic Mesodermal Cell Embryonic Mesoderm Mouse: Meox1, Hand1, Hoxb1, Twist2, Twist1, T
Embryonic Stem Cell Bone Mouse: Foxp1, Lhx3, Isl1, Isl2, Mnx1
Embryonic Stem Cell Undefined Mouse: Itgb1, Sox2, Kit, Nanog, Pou5f1
Endocardial Cell Embryo Mouse: Rdx, Flii, Tal1, Sox7, Gata2, Ramp2
Endogenic Cell Adipose Tissue Mouse: Thbd, Mcam, Vwf, Pecam1, Vcam1
Endothelial Cell Bone Mouse: Cdh5, Emcn, Egfl7, Pecam1, Eng
Endothelial Cell Choroid Plexus Capillary Mouse: Esm1, Nell1, Plvap, Plpp3, Plpp1
Endothelial Cell Pancreas Mouse: Cldn5, Sparc, Kdr, Pecam1, Ramp2
Endothelial Progenitor Cell Alveolus Mouse: Klf9, Bmp4, Erbb3, Gata6, Pard3, Cdh16, Fgf1, Foxp2
Engrafted Macrophage Brain Mouse: Ccr2, Ms4a4a, Clec12a, Mrc1, Itgal
Enterocyte Proximal Cell Intestine Mouse: Gstm3, Creb3l3, Ephx2, Lct, Fabp1
Enteroendocrine Cell Intestine Mouse: Chgb, Neurod2, Chga, Sox4, Flnb, Gcg, Neurog3, Neurod1
Eosinophil Bone Marrow Mouse: Foxp1, Cebpe, Stat3, Gfi1, Prg2, Mpo, Etv6
Eosinophil Bone Mouse: Il4, Il15, Prg3, Prg2, Mpo
Eosinophil Kidney Mouse: Csf2, Ccl5, Il5ra, Nr2f6, Epx, Ccr3
Eosinophil Peritoneal Cavity Mouse: Cd5, Ptprc, Cd8b1, Cd8a, Thy1
Eosinophil Undefined Mouse: Cr2, FCGR1A, Il3ra, Il5ra, Csf2ra, Il6ra, Fut4
Ependymal Cell Hypothalamus Mouse: Ttr, Enpp2, Foxj1, Prkra, Ecrg4
Epithelial Cell Intestine Mouse: Cldn7, Krt19, Krt20, Sh2d6, Tac1, Vil1
Epithelial Cell Muscle Mouse: Mfap5, Cnn1, Col26a1, Tagln, Col5a3, Tnc, Mapre3, Myh11
Epithelial Cell Pancreatic Islet Mouse: Tjp2, Cldn4, Ehf, Tfrc, Ovol2, Prom1
